Organism: Homo sapiens
Source: DGIdb

Targets (74):
- ABCA3 (ATP binding cassette subfamily A member 3): PharmGKB
- ABCB1 (ATP binding cassette subfamily B member 1): NCI
- ABCB4 (ATP binding cassette subfamily B member 4): PharmGKB
- ABCC4 (ATP binding cassette subfamily C member 4 (PEL blood group)): PharmGKB
- ABCG2 (ATP binding cassette subfamily G member 2 (JR blood group)): NCI
- ABI1 (abl interactor 1): PharmGKB
- ABL1 (ABL proto-oncogene 1, non-receptor tyrosine kinase): inhibitor; CGI, CIViC, COSMIC, ChEMBL, DTC, FDA, GuideToPharmacology, JAX-CKB, MyCancerGenome, NCI, OncoKB, PharmGKB, TALC, TEND, TTD, TdgClinicalTrial
- ABL2 (ABL proto-oncogene 2, non-receptor tyrosine kinase): CIViC
- ALK (ALK receptor tyrosine kinase): NCI
- ARID5B (AT-rich interaction domain 5B): PharmGKB
- ATIC (5-aminoimidazole-4-carboxamide ribonucleotide formyltransferase/IMP cyclohydrolase): PharmGKB
- BCL2L11 (BCL2 like 11): CIViC, PharmGKB
- BCR (BCR activator of RhoGEF and GTPase): inhibitor; ChEMBL, DTC, FDA, PharmGKB, TALC
- BIRC5 (baculoviral IAP repeat containing 5): NCI
- BRAF (B-Raf proto-oncogene, serine/threonine kinase): JAX-CKB
- CD274 (CD274 molecule): JAX-CKB
- CD40LG (CD40 ligand): NCI
- CHST1 (carbohydrate sulfotransferase 1): PharmGKB
- CLK4 (CDC like kinase 4): DTC
- CSF1R (colony stimulating factor 1 receptor): CGI, CIViC, DTC, DoCM, TEND, TdgClinicalTrial
- CSF3R (colony stimulating factor 3 receptor): JAX-CKB
- CTNNB1 (catenin beta 1): JAX-CKB
- CYP2B6 (cytochrome P450 family 2 subfamily B member 6): PharmGKB
- CYP2F1 (cytochrome P450 family 2 subfamily F member 1): PharmGKB
- CYP3A4 (cytochrome P450 family 3 subfamily A member 4): NCI
- CYP3A5 (cytochrome P450 family 3 subfamily A member 5): PharmGKB
- DDR1 (discoidin domain receptor tyrosine kinase 1): inhibitor; GuideToPharmacology, TEND, TdgClinicalTrial
- DDR2 (discoidin domain receptor tyrosine kinase 2): inhibitor; GuideToPharmacology
- EGFR (epidermal growth factor receptor): PharmGKB
- EYA2 (EYA transcriptional coactivator and phosphatase 2): DTC
- FGF2 (fibroblast growth factor 2): NCI
- FIP1L1 (factor interacting with PAPOLA and CPSF1): FDA, PharmGKB
- FLT3 (fms related receptor tyrosine kinase 3): JAX-CKB
- FRK (fyn related Src family tyrosine kinase): DTC
- GSTT1 (glutathione S-transferase theta 1): PharmGKB
- HCK (HCK proto-oncogene, Src family tyrosine kinase): NCI
- HGF (hepatocyte growth factor): NCI
- IDH1 (isocitrate dehydrogenase (NADP(+)) 1): DTC
- IKZF1 (IKAROS family zinc finger 1): CIViC
- IRAK1 (interleukin 1 receptor associated kinase 1): DTC
- JAK2 (Janus kinase 2): JAX-CKB
- KIT (KIT proto-oncogene, receptor tyrosine kinase): inhibitor; CGI, CIViC, COSMIC, ChEMBL, DoCM, FDA, JAX-CKB, MyCancerGenome, MyCancerGenomeClinicalTrial, OncoKB, PharmGKB, TALC, TEND, TTD, TdgClinicalTrial
- KRAS (KRas proto-oncogene, GTPase): CGI
- LCK (LCK proto-oncogene, Src family tyrosine kinase): DTC
- LYN (LYN proto-oncogene, Src family tyrosine kinase): DTC
- MAPK10 (mitogen-activated protein kinase 10): DTC
- MYC (MYC proto-oncogene, bHLH transcription factor): NCI
- NF1 (neurofibromin 1): CGI
- NF2 (NF2, moesin-ezrin-radixin like (MERLIN) tumor suppressor): CGI
- NQO2 (N-ribosyldihydronicotinamide:quinone dehydrogenase 2): DTC
- NTRK1 (neurotrophic receptor tyrosine kinase 1): TEND, TdgClinicalTrial
- PDGFB (platelet derived growth factor subunit B): CGI, CIViC, OncoKB
- PDGFRA (platelet derived growth factor receptor alpha): CGI, CIViC, COSMIC, DTC, DoCM, FDA, OncoKB, TEND, TdgClinicalTrial
- PDGFRB (platelet derived growth factor receptor beta): inhibitor; CIViC, ChEMBL, DTC, FDA, OncoKB, PharmGKB, TALC, TEND, TTD, TdgClinicalTrial
- PIK3CG (phosphatidylinositol-4,5-bisphosphate 3-kinase catalytic subunit gamma): NCI
- PRKCH (protein kinase C eta): CGI
- PTEN (phosphatase and tensin homolog): JAX-CKB
- PVT1 (Pvt1 oncogene): NCI
- RAD52 (RAD52 DNA repair protein): DTC
- RCSD1 (RCSD domain containing 1): CIViC
- RET (ret proto-oncogene): NCI, TEND, TdgClinicalTrial
- RUNDC3B (RUN domain containing 3B): PharmGKB
- RUNX1 (RUNX family transcription factor 1): NCI
- SFN (stratifin): DTC
- SLC19A1 (solute carrier family 19 member 1): PharmGKB
- SLC2A4 (solute carrier family 2 member 4): NCI
- SLCO1A2 (solute carrier organic anion transporter family member 1A2): PharmGKB
- SMAD3 (SMAD family member 3): DTC
- SYK (spleen associated tyrosine kinase): TTD
- TAOK1 (TAO kinase 1): DTC
- UGT2A1 (UDP glucuronosyltransferase family 2 member A1 complex locus): PharmGKB
- ULK3 (unc-51 like kinase 3): PharmGKB
- XIAP (X-linked inhibitor of apoptosis): NCI
- YES1 (YES proto-oncogene 1, Src family tyrosine kinase): DTC

Compound: IMATINIB
